TG(18:1(11Z)/20:4(8Z,11Z,14Z,17Z)/18:4(6Z,9Z,12Z,15Z))
Homo sapiens, Harmonizome dataset HMDB Metabolites of Enzymes

Link: http://www.hmdb.ca/metabolites/HMDB49612
Set type: metabolite
Association: protein-metabolite associations by manual literature curation
Measurement: association by literature curation

Genes (34):
APOA1, APOA4, APOA5, APOB, APOC3, APOE, CD36, CEL, CES1, CETP, CPT1A, CPT1B, CPT2, DGAT1, DGAT2, LIPA, LIPC, LIPE, LIPF, LIPG, LPL, MGLL, MOGAT1, MOGAT2, MOGAT3,
MTTP, P4HB, PLB1, PNLIP, PNLIPRP1, PNLIPRP2, PNPLA3, PNPLA4, SLC27A1
